2-mercaptoethanol
Homo sapiens, DSigDB

Evidence: Therapeutic Target Database

Inhibitor (12):
ALAD, CA2, CDC25B, DHFR, FGF2, GLO1, HMGB1, HSD3B1, HSD3B2, PDF, SERPINA1, TYMS
